# GSK2008607

Organism: Homo sapiens
Source: Probes & Drugs

Targets (37):
- CSK (C-terminal Src kinase): inhibitor; biochemical pActivity 6.58
- PRKAA2 (protein kinase AMP-activated catalytic subunit alpha 2): inhibitor; biochemical pActivity 5.9
- FLT4 (fms related receptor tyrosine kinase 4): inhibitor; biochemical pActivity 6.01
- ERN2 (endoplasmic reticulum to nucleus signaling 2): inhibitor; biochemical pActivity 6.03
- PRKD2 (protein kinase D2): inhibitor; biochemical pActivity 6.49
- PLK4 (polo like kinase 4): inhibitor; biochemical pActivity 7.41
- BUB1 (BUB1 mitotic checkpoint serine/threonine kinase): inhibitor; biochemical pActivity 6.14
- PRKD3 (protein kinase D3): inhibitor; biochemical pActivity 6.17
- CDK17 (cyclin dependent kinase 17): inhibitor; biochemical pActivity 6.23
- FYN (FYN proto-oncogene, Src family tyrosine kinase): inhibitor; biochemical pActivity 5.96
- TNK1 (tyrosine kinase non receptor 1): inhibitor; biochemical pActivity 7.08
- CDK16 (cyclin dependent kinase 16): inhibitor; biochemical pActivity 6.37
- MAP3K11 (mitogen-activated protein kinase kinase kinase 11): inhibitor; biochemical pActivity 6.5
- LIMK2 (LIM domain kinase 2): inhibitor; biochemical pActivity 5.91
- TNK2 (tyrosine kinase non receptor 2): inhibitor; biochemical pActivity 6.45
- LYN (LYN proto-oncogene, Src family tyrosine kinase): inhibitor; biochemical pActivity 6.15
- ABL2 (ABL proto-oncogene 2, non-receptor tyrosine kinase): inhibitor; biochemical pActivity 7.0
- CDK2 (cyclin dependent kinase 2): inhibitor; biochemical pActivity 5.88
- ERN1 (endoplasmic reticulum to nucleus signaling 1): inhibitor; biochemical pActivity 5.78
- BTK (Bruton tyrosine kinase): inhibitor; biochemical pActivity 5.99
- BRAF (B-Raf proto-oncogene, serine/threonine kinase): inhibitor; biochemical pActivity 5.78; cellular pActivity 7.96
- BCR (BCR activator of RhoGEF and GTPase): inhibitor; biochemical pActivity 6.45
- CDKL5 (cyclin dependent kinase like 5): inhibitor; biochemical pActivity 5.78
- GAK (cyclin G associated kinase): inhibitor; biochemical pActivity 6.42
- ABL1 (ABL proto-oncogene 1, non-receptor tyrosine kinase): inhibitor; biochemical pActivity 6.15
- HCK (HCK proto-oncogene, Src family tyrosine kinase): inhibitor; biochemical pActivity 6.12
- ARAF (A-Raf proto-oncogene, serine/threonine kinase): inhibitor; biochemical pActivity 5.69
- CDK1 (cyclin dependent kinase 1): inhibitor; biochemical pActivity 5.62
- YES1 (YES proto-oncogene 1, Src family tyrosine kinase): inhibitor; biochemical pActivity 6.19
- CDK5 (cyclin dependent kinase 5): inhibitor; biochemical pActivity 6.18
- EPHB6 (EPH receptor B6): inhibitor; biochemical pActivity 6.31
- RET (ret proto-oncogene): inhibitor; biochemical pActivity 6.62
- EPHA1 (EPH receptor A1): inhibitor; biochemical pActivity 6.17
- TESK1 (testis associated actin remodelling kinase 1): inhibitor; biochemical pActivity 6.19
- LCK (LCK proto-oncogene, Src family tyrosine kinase): inhibitor; biochemical pActivity 6.67
- LIMK1 (LIM domain kinase 1): inhibitor; biochemical pActivity 6.45
- NEK9 (NIMA related kinase 9): inhibitor; biochemical pActivity 5.96
